increased heart rate
Rattus norvegicus, Rat Genome Database, Mammalian Phenotype annotations

greater than average resting heart beats per minute, usually measured by the number of times the heart ventricles contract per unit of time, usually per minute

Identifier: MP:0002626
Synonyms: tachycardia
Parent terms: is a abnormal heart rate

Genes whose perturbation gives this phenotype (4):
- Bmal1 (basic helix-loop-helix ARNT like 1): PMID:32306766
- Glp1r (glucagon-like peptide 1 receptor): PMID:12093887
- Kcnk3 (potassium two pore domain channel subfamily K member 3): PMID:31347976
- Ren (renin): PMID:21242461
